# MP_EMBRYONIC_LETHALITY_PRIOR_TO_TOOTH_BUD_STAGE

Organism: Mus musculus
Source: MSigDB 2026.2.Mm, Mammalian Phenotype Ontology

death prior to the appearance of tooth buds (Mus: E12-E12.5)

Members (1370):
2310011J03Rik, 4933427D14Rik, a, A1cf, Aamp, Aars1, Aasdhppt, Aatf, Abce1, Abcf1, Acaca, Acly, Actb, Actl6a, Actr3, Actr5, Actr8, Acvr1, Acvr1b, Adamts9, Adnp, Adsl, Adss2, Afdn, Afg2a,
Afg2b, Aggf1, Ago2, Ahctf1, Ahcy, Ak2, Alad, Alas1, Alg10, Alg11, Alg14, Alg2, Alg5, Alg8, Alg9, Alppl2, Amd1, Amot, Anapc1, Anapc13, Anapc2, Anapc4, Ankfy1, Ankmy2, Anln,
Ap1g1, Ap2m1, Ap2s1, Apc, Apex1, Aph1a, Arc, Arf1, Arf4, Arfgef2, Arglu1, Arhgap21, Arhgap29, Arhgef7, Arid1a, Arih1, Armc2, Armc7, Arpc1a, Arpc3, Ascc2, Asf1a, Ash2l, Atad3a, Atad5,
Ate1, Atl2, Atoh8, Atp1a1, Atp1b3, Atp2a2, Atp2b1, Atp5f1b, Atp5f1d, Atp5f1e, Atp5po, Atp6v0a1, Atp6v0c, Atp6v0d1, Atp6v1b2, Atp6v1c1, Atp6v1d, Atp6v1f, Atp6v1h, Atr, Atrip, Atxn10, Aurka, Aurkaip1, B2m,
B3galnt1, B3galt6, B3gat3, B3gnt5, B4galt5, B4gat1, Bacc1, Banf1, Banp, Bap1, Bard1, Bcas3, Bcs1l, Bdp1, Becn1, Birc5, Bltp2, Bmp2, Bmp4, Bmp5, Bmpr1a, Bmpr2, Borcs6, Bptf, Brca1,
Brca2, Brd4, Brk1, Bsg, Btf3, Bub1, Bub1b, Bub3, Bud13, Bud23, Bysl, C2cd3, Cabin1, Cactin, Cad, Caml, Capn2, Capn5, Cars2, Casc3, Casp8, Casp8ap2, Ccdc174, Ccdc59, Ccdc93,
Ccna2, Ccnb1, Ccnk, Ccnq, Ccnt2, Cct3, Cct5, Cct7, Cct8, Cdan1, Cdc20, Cdc23, Cdc25a, Cdc37, Cdc40, Cdc42, Cdc45, Cdc5l, Cdc7, Cdc73, Cdca5, Cdca8, Cdh1, Cdin1, Cdipt,
Cdk1, Cdk11b, Cdk12, Cdk13, Cdk2ap1, Cdk8, Cdk9, Cdx2, Cenpa, Cenpe, Cenpo, Cenpt, Cenpu, Cep57l1, Cep83, Cfdp1, Chaf1a, Chchd3, Chchd4, Chd1, Chd4, Chd8, Chek1, Cherp, Chka,
Chmp3, Chmp4b, Chmp6, Chmp7, Chordc1, Chp1, Chrd, Ciao2b, Ciao3, Cinp, Ckap5, Clcc1, Clns1a, Clp1, Clptm1, Clpx, Cmtr1, Cnep1r1, Cnot3, Coa5, Coa6, Coasy, Cog1, Cog4, Cog5,
Cog7, Cog8, Copb2, Cops2, Cops3, Cops5, Cops6, Cops8, Copz1, Coq2, Coq3, Coq6, Coq8b, Cox15, Cox16, Cox18, Cox19, Cox20, Cox4i1, Cpap, Cpsf3, Cr1l, Crcp, Cript, Crybg1,
Cse1l, Csk, Csnk2b, Cstf1, Ctcf, Ctdnep1, Ctdp1, Ctnna1, Ctnnb1, Ctps1, Ctr9, Cttn, Cul1, Cul2, Cul3, Cul5, Cwc22, Cxxc1, Cyc1, Cyfip1, Cyp17a1, Dab2, Dad1, Dap3, Dapk3,
Daxx, Dbf4, Dbr1, Dcaf1, Dcaf13, Dcps, Dctn6, Dda1, Ddah1, Ddb1, Ddost, Ddrgk1, Ddx1, Ddx10, Ddx18, Ddx20, Ddx21, Ddx24, Ddx3x, Ddx41, Ddx46, Ddx47, Ddx54, Ddx59, Ddx6,
Det1, Dgcr8, Dhfr, Dhps, Dhx15, Dhx16, Dhx29, Dhx30, Dhx33, Dhx36, Dhx37, Dhx38, Dhx8, Dhx9, Dicer1, Dido1, Dis3l, Dld, Dmap1, Dmbt1, Dnaaf2, Dnaaf5, Dnaja3, Dnajc13, Dnajc17,
Dnajc2, Dnajc9, Dnm2, Dnmt1, Dohh, Dolk, Donson, Dpagt1, Dpm3, Dppa1, Dpy30, Drap1, Dsc3, Dsg2, Dsp, Dstn, Dtl, Dtymk, Dusp12, Dut, Dync1h1, Dync2i1, E4f1, Eaf1, Ebna1bp2,
Ect2, Eef1e1, Efl1, Efnb2, Eftud2, Egfr, Ehbp1, Ehmt2, Eid2b, Eif1ad, Eif2b3, Eif2s1, Eif2s2, Eif3b, Eif4e, Eif4g2, Eif5a, Eif5b, Eif6, Eipr1, Elf5, Ell, Elof1, Elovl4, Elp3,
Elp6, Emc6, Emg1, Emsy, Endog, Eno1, Eny2, Eomes, Epb41l5, Ephb4, Eprs1, Eral1, Erc1, Ercc2, Ercc3, Erf, Esco2, Espl1, Ets2, Evx1, Exoc1, Exoc2, Exoc4, Exoc8, Exosc1,
Exosc2, Exosc3, Exosc7, Exosc8, Ext1, Ext2, Extl3, Ezh2, Faf1, Fam32a, Fars2, Fasn, Fastkd5, Fbl, Fbn1, Fbxl5, Fbxo5, Fbxw16, Fbxw18, Fdxr, Fen1, Fermt2, Fgf4, Fgf8, Fgfr1,
Fgfr2, Fgl2, Fh1, Fignl1, Fkbpl, Fkrp, Fktn, Flcn, Flii, Flnc, Fnta, Folr1, Foxo1, Foxred1, Frs2, Fth1, Furin, Fxn, Fzd2, G2e3, Gadd45gip1, Ganab, Gapdh, Gapvd1, Gars1,
Gart, Gata2, Gata4, Gata6, Gch1, Gclc, Gcsh, Gdf3, Gemin2, Gemin4, Gemin5, Gemin6, Get1, Get4, Gfm1, Gfpt1, Ggn, Gins1, Gins3, Gins4, Gjb3, Gjc1, Gli3, Glmn, Glrx3,
Glul, Gm20517, Gmnn, Gmppb, Gmps, Gna13, Gne, Gnl2, Gnl3, Gnpda1, Gnpnat1, Got1, Gpaa1, Gpi1, Gpn1, Gps1, Gpx4, Grb2, Gspt1, Gtf2b, Gtf2e2, Gtf2h3, Gtf3c1, Gtpbp4, Gucy1b1,
Gxylt1, H2az1, Hace1, Hand1, Hars2, Haus4, Hbs1l, Hdac7, Hdgfl1, Hdhd2, Heatr5b, Hgs, Hibch, Hif1a, Hinfp, Hk2, Hlcs, Hmbs, Hmces, Hmcn1, Hnf1b, Hnrnpc, Hnrnpl, Hsbp1, Hsd17b12,
Hsp90b1, Hspa5, Hspd1, Htt, Hyou1, Iars2, Idh3a, Ier3ip1, Ifng, Ift172, Ift43, Ift52, Ift88, Ik, Il6st, Ilk, Impdh2, Ino80, Ino80b, Ints1, Ints10, Ints11, Ints15, Ints3, Ints6,
Ints7, Ints8, Ipo11, Ipo7, Ipo9, Ippk, Isca1, Iscu, Isy1, Itgb1, Itgb8, Iws1, Jtb, Junb, Kansl3, Kars1, Kat5, Kat8, Kcna10, Kctd5, Kdm1a, Kdm8, Kif11, Kif22, Kin,
Kit, Kitl, Klf5, Kmt2a, Kmt2b, Kmt2d, Kmt5a, Knl1, Kpna7, Kpnb1, Kri1, Krit1, Kti12, Lama1, Lamb1, Lamc1, Lamtor1, Lamtor4, Lamtor5, Lemd2, Lias, Lifr, Lig3, Lims1, Lin52,
Lin9, Lipt2, Lmbrd1, Lonp1, Lrp6, Lrpprc, Lrr1, Lsm2, Lsm4, Lsm8, Lss, Ltbp2, Ltv1, Luc7l3, Ly6l, Mab21l2, Macf1, Mad2l1, Mak16, Map1b, Map3k7, Mapk1, Mapk8ip1, Mars2, Matr3,
Max, Mbd3, Mbip, Mbtps1, Mbtps2, Mcl1, Mcm10, Mcm4, Mcmbp, Mcrs1, Mdh1, Mdh2, Mdm2, Mdm4, Med1, Med10, Med11, Med12, Med17, Med21, Med28, Mepce, Met, Metap2, Metrn,
Mettl14, Mettl16, Mettl3, Mga, Mia2, Mipep, Mis18a, Mmachc, Mnat1, Mob4, Mogs, Mon2, Mov10, Mphosph10, Mphosph8, Mrc1, Mrgbp, Mrm2, Mrm3, Mroh2b, Mrpl12, Mrpl18, Mrpl22, Mrpl3, Mrpl33,
Mrpl41, Mrpl44, Mrpl47, Mrpl51, Mrps12, Mrps18c, Mrps22, Mrps25, Mrps5, Mst1r, Msto1, Mtap, Mtbp, Mtch2, Mtg1, Mtg2, Mthfd1, Mtif3, Mtor, Mtpap, Mtx2, Mvd, Mvk, Mybl2, Myh9,
Myl1, Myo18a, Myrf, Naa25, Naa38, Naa50, Nadk, Nadk2, Nae1, Naf1, Nampt, Nanog, Nans, Napa, Nars1, Nars2, Nasp, Nbn, Ncapd3, Ncapg2, Ncbp2, Ncdn, Nckap1, Ncoa5, Ndc80,
Ndel1, Ndrg3, Ndufa11, Ndufa6, Ndufa9, Ndufaf5, Ndufaf7, Ndufaf8, Ndufb5, Ndufs2, Ndufs7, Ndufs8, Ndufv1, Ndufv2, Nedd1, Nelfa, Nelfb, Nepro, Nes, Nf2, Nfatc1, Nfe2l1, Nhlrc2, Nifk, Nkapd1,
Nle1, Nme6, Nmt1, Noc4l, Nodal, Nol10, Nol9, Nop10, Nop53, Npat, Nr2c2, Nr4a3, Nr5a2, Nr6a1, Nrbp1, Nrf1, Nsa2, Nsf, Nsl1, Nsmce1, Nsmce2, Nsrp1, Nudt21, Nufip1, Nup133,
Nup153, Nup155, Nup205, Nup214, Nup54, Nup62, Nup93, Nus1, Nusap1, Obsl1, Odc1, Odf2, Opa1, Orc1, Orc2, Orc6, Osbp, Oxa1l, P4hb, Paf1, Pafah1b1, Pak1ip1, Pak2, Palb2, Pam16,
Parg, Pax3, Pax6, Paxip1, Pcbp1, Pcgf1, Pcid2, Pcna, Pcsk1, Pcsk5, Pcyt1a, Pdcd10, Pdcd2, Pdcd7, Pde12, Pdgfra, Pdhb, Pdss1, Pdss2, Pelo, Pes1, Pfas, Pfdn2, Pfkfb3, Pfn1,
Pgm1, Pgm3, Phb1, Phb2, Phf5a, Pi4ka, Pibf1, Pigh, Pigk, Pigm, Pigo, Pigq, Pigx, Pik3c2a, Pik3c3, Pik3cb, Pikfyve, Pitpnb, Pkm, Pknox1, Pla2g3, Plcb3, Plk1, Plk4, Plod3,
Plpp3, Plrg1, Pmm2, Pmpca, Pmpcb, Pnkp, Pnn, Pofut2, Poglut1, Pola2, Pold1, Pold2, Pold3, Pole, Pole2, Polg, Polg2, Polr1a, Polr1b, Polr1c, Polr1d, Polr1g, Polr2b, Polr2g, Polr2h,
Polr2j, Polr2m, Polr3a, Polr3b, Polr3d, Polr3g, Polr3h, Polrmt, Pom121, Pomt2, Pop5, Pop7, Pot1a, Pou2f1, Pou5f1, Ppa2, Pparg, Ppat, Pphln1, Ppie, Ppil1, Ppm1b, Ppox, Ppp1r10, Ppp1r12a,
Ppp1r35, Ppp1r8, Ppp2ca, Ppp2r3c, Ppp4c, Pprc1, Prc1, Prdm1, Prdm10, Preb, Prep, Prickle1, Prim1, Prkcsh, Prkra, Prmt1, Prpf18, Prpf19, Prpf3, Prpf40a, Prpf4b, Prune1, Psmc3, Psmc4, Psmc6,
Psmd11, Psmd13, Psmd2, Psmd4, Psmd7, Psmg1, Ptbp1, Ptcd3, Ptch1, Pten, Ptk2, Ptpmt1, Ptpn11, Ptpn12, Ptpn14, Puf60, Pum1, Pyroxd1, Qars1, Qki, Rab10, Rab11a, Rab6a, Rac1, Racgap1,
Rack1, Rad1, Rad50, Rad51, Rad51b, Rad51c, Rad54l2, Rad9a, Rae1, Rai1, Ramac, Ranbp2, Rangap1, Rapgef1, Rapgef2, Rasa1, Rbbp4, Rbbp6, Rbbp8, Rbm19, Rbm22, Rbm25, Rbpj, Rbx1, Rcc1,
Rcc1l, Recql4, Rer1, Rev3l, Rexo2, Rfc1, Rfc2, Rfc5, Rfk, Rft1, Rfx1, Rgp1, Rgs14, Rgs4, Rhbdl1, Ric8a, Rint1, Riok1, Riok2, Ripk3, Rnaseh2a, Rnf111, Rnf121, Rnf20, Rnf40,
Rnmt, Rnpc3, Rock1, Romo1, Rpa1, Rpain, Rpap3, Rpe, Rpl12, Rpl38, Rpl7l1, Rprd2, Rps19, Rps19bp1, Rps20, Rps27, Rpsa, Rptor, Rreb1, Rrm1, Rrm2, Rrp1, Rrs1, Rtf2, Rtraf,
Ruvbl1, Ruvbl2, Rybp, S100a8, Sacm1l, Sall4, Sap130, Sap18, Sars1, Sart3, Sass6, Sbds, Sbno1, Scfd1, Sco2, Sdha, Sdhaf2, Sdhc, Sdhd, Sec24c, Sec24d, Sec31a, Sec61g, Sec62, Sec63,
Secisbp2, Selenoi, Sephs2, Sepsecs, Septin11, Serpinb5, Serpind1, Setd1a, Setdb1, Sf1, Sf3a1, Sf3b1, Sf3b3, Sf3b4, Sfpq, Sfswap, Sin3a, Ska2, Skic2, Skic3, Skil, Slbp, Slc22a5, Slc25a3, Slc25a39,
Slc2a3, Slc30a2, Slc30a9, Slc34a2, Slc35b4, Slc39a10, Slc39a4, Slc39a7, Slc40a1, Smad2, Smad4, Smarca4, Smarca5, Smarcb1, Smarcc1, Smarce1, Smg1, Smg5, Smg6, Smn1, Smo, Snai1, Snap23, Snapc1, Snapc2,
Snapin, Snrnp200, Snrnp27, Snrnp40, Snrnp70, Son, Sox2, Sox9, Spc25, Spint2, Spout1, Sprn, Sptb, Sptlc2, Sptssa, Spty2d1, Srbd1, Srd5a3, Srfbp1, Srp9, Srprb, Srrt, Srsf1, Srsf11, Srsf2,
Srsf3, Srsf7, Ssb, Ssrp1, Stat3, Stim1, Strn3, Stt3b, Stx18, Stx3, Stx4a, Stxbp3, Suclg1, Suds3, Sufu, Sugt1, Supt4a, Supt6, Supv3l1, Surf4, Suz12, T, Tada1, Tada3, Taf10,
Taf12, Taf13, Taf1a, Taf1b, Taf1c, Taf1d, Taf5, Taf6, Taf8, Tal1, Tango6, Tardbp, Tars2, Tasor, Tatdn2, Tbc1d14, Tbcb, Tbcc, Tbcd, Tbp, Tbx3, Tbx4, Tead1, Tead4, Tedc1,
Tedc2, Tefm, Tek, Telo2, Tenm4, Terf1, Tfap2c, Tfeb, Tfg, Tfrc, Tgfbrap1, Tgs1, Thap1, Thap11, Thap12, Thbd, Thoc1, Thoc2, Thoc3, Thoc5, Thoc6, Thoc7, Ticrr, Timeless, Timm13,
Timm22, Timm23, Timm50, Tinf2, Tiprl, Tjp2, Tkt, Tln1, Tlx2, Tm9sf2, Tmed10, Tmem237, Tmem41b, Tmem70, Tmx2, Tnnc1, Tnnt2, Toe1, Tomm20, Tomm22, Tomm40, Tomm70a, Tonsl, Top1, Top2a,
Top3a, Topbp1, Tpi1, Tpk1, Tpm1, Tpm3, Tppp3, Tpt1, Tpx2, Traf7, Traip, Trappc1, Trappc11, Trim28, Trim33, Trit1, Trmt5, Trmu, Trp53bp2, Trpm7, Trrap, Tsen54, Tsg101, Tshz2, Tsix,
Tspan14, Ttbk2, Ttc1, Ttc4, Tti1, Ttk, Ttyh1, Tubg1, Tubgcp2, Tubgcp4, Twnk, Txn1, Txnrd1, Tyr, U2af1, U2af2, U2surp, Uap1, Uba1, Uba3, Ube2i, Ube2m, Ube2n, Ube2q1, Ubiad1,
Ubp1, Ubr3, Ubr4, Ubtf, Ufsp2, Ugcg, Ugdh, Unc45b, Uox, Upf1, Upf3a, Uqcc3, Uqcr10, Uqcrc1, Uqcrq, Urb1, Urm1, Urod, Uros, Usb1, Usp16, Usp17lc, Usp36, Usp5, Usp7,
Utp25, Utp4, Vav1, Vcp, Vegfa, Vezt, Vmp1, Vps13d, Vps25, Vps33a, Vps35l, Vps39, Vps41, Vps45, Vrk1, Wapl, Wars2, Washc3, Washc4, Wbp11, Wdhd1, Wdr1, Wdr12, Wdr24, Wdr25,
Wdr33, Wdr36, Wdr73, Wdr74, Wee1, Wtip, Wwc2, Xab2, Xpo1, Xpo4, Xpo5, Xrcc1, Xrcc3, Yars1, Yeats2, Yipf5, Yju2, Ykt6, Ylpm1, Zbtb17, Zbtb24, Zbtb34, Zc3h11a, Zc3h4, Zc3h8,
Zdhhc16, Zfp236, Zfp24, Zfp281, Zfp335, Zfp407, Zfp568, Zfp622, Zfp638, Zfp710, Zfp830, Zfp949, Zfr, Zmiz2, Zmym2, Znhit1, Znhit2, Znhit3, Znhit6, Zwint

Exact source: MP:0013293
